Organism: Drosophila melanogaster
Source: Alliance of Genome Resources disease annotations
Evidence codes: IEA electronic annotation

Associated genes (2):
- ReepB (Receptor expression enhancing protein B): implicated via orthology, IEA based on REEP6 (Hsa), Reep6 (Mmu)
- CG4960 (uncharacterized protein): implicated via orthology, IEA based on REEP6 (Hsa), Reep6 (Mmu)

Disease: retinitis pigmentosa 77
A retinitis pigmentosa that has material basis in mutation in the REEP6 gene on chromosome 19p13.
Identifier: DOID:0080350
Synonyms: REEP6-RELATED CONDITION; REEP6-RELATED DISORDERS; RP77
Parent terms: is a autosomal recessive disease; is a retinitis pigmentosa
